negative regulation of amyloid fibril formation
Canis lupus familiaris, Gene Ontology annotations

Any process that stops, prevents or reduces the frequency, rate or extent of amyloid fibril formation.

Identifier: GO:1905907
Synonyms: down regulation of amyloid fibril formation; down-regulation of amyloid fibril formation; downregulation of amyloid fibril formation
Parent terms: is a negative regulation of protein metabolic process; is a negative regulation of supramolecular fiber organization; is a regulation of amyloid fibril formation
Regulates: negatively regulates amyloid fibril formation
Aspect: biological process
Evidence codes: IEA electronic annotation; ISS sequence or structural similarity

Genes annotated directly (2):
- APOE (apolipoprotein E): involved in, ISS; IEA
- CLU (clusterin): involved in, IEA; ISS

Genes annotated directly: involved in, IEA (4):
CRYAB, PFDN2, PFDN5, VBP1
